microRNA set: Kit
Species: Rattus norvegicus
Database: miEAA, miRTarBase mature

microRNAs (1):
rno-miR-193b-3p
